Chilblains
Homo sapiens, Human Phenotype Ontology gene annotations

Chilblains, also called perniosis, are an inflammatory skin condition related to an abnormal vascular response to the cold. We are unaware of a reliable estimate of incidence. It typically presents as tender, pruritic red or bluish lesions located symmetrically on the dorsal aspect of the fingers, toes, ears and nose. Less commonly, reports describe involvement of the thighs and buttocks. The lesions present hours after exposure to cold and usually resolve spontaneously in one to three weeks.

Identifier: HP:0009710
Synonyms: Chilblain lesions
Parent terms: is a Inflammatory abnormality of the skin

Genes with this phenotype in their diseases (13):
- ADA2 (adenosine deaminase 2): Sneddon syndrome (ORPHA:820, occasional)
- ADAR (adenosine deaminase RNA specific): Aicardi-Goutieres syndrome 6 (OMIM:615010, 1/14); Aicardi-Goutières syndrome (ORPHA:51, frequent)
- ATXN7L3 (ataxin 7 like 3): Harel-Tora neurodevelopmental syndrome (OMIM:621377, 1/1)
- C1QB (complement C1q B chain): C1q Deficiency 2 (OMIM:620321, 1/1)
- DNASE2 (deoxyribonuclease 2, lysosomal): autoinflammatory-pancytopenia syndrome due to DNASE2 deficiency (OMIM:619858, 1/3)
- IFIH1 (interferon induced with helicase C domain 1): Aicardi-Goutieres syndrome 7 (OMIM:615846, 1/5); Aicardi-Goutières syndrome (ORPHA:51, frequent)
- LSM11 (LSM11, U7 small nuclear RNA associated): Aicardi-Goutières syndrome (ORPHA:51, frequent)
- RNASEH2A (ribonuclease H2 subunit A): Aicardi-Goutières syndrome (ORPHA:51, frequent)
- RNASEH2B (ribonuclease H2 subunit B): Aicardi-Goutières syndrome (ORPHA:51, frequent)
- RNASEH2C (ribonuclease H2 subunit C): Aicardi-Goutières syndrome (ORPHA:51, frequent); Aicardi-Goutieres syndrome 3 (OMIM:610329)
- RNU7-1 (RNA, U7 small nuclear 1): Aicardi-Goutieres syndrome 9 (OMIM:619487, 2/16); Aicardi-Goutières syndrome (ORPHA:51, frequent)
- SAMHD1 (SAM and HD domain containing deoxynucleoside triphosphate triphosphohydrolase 1): chilblain lupus 2 (OMIM:614415, 2/2); Aicardi-Goutieres syndrome 5 (OMIM:612952, 8/14); Aicardi-Goutières syndrome (ORPHA:51, frequent)
- TREX1 (three prime repair exonuclease 1): Aicardi-Goutieres syndrome 1 (OMIM:225750, 40/90); chilblain lupus 1 (OMIM:610448, 3/3); Aicardi-Goutières syndrome (ORPHA:51, frequent)
